Organism: Homo sapiens
Source: PTMsigDB
Category: kinase substrate sites curated by PhosphoSitePlus

Substrates and sites (6):
- SRSF1 (serine and arginine rich splicing factor 1): S133
- SKP2 (S-phase kinase associated protein 2): S256
- PDHA1 (pyruvate dehydrogenase E1 subunit alpha 1): S295; S314
- STIM1 (stromal interaction molecule 1): S521; S257
- NEDD4L (NEDD4 like E3 ubiquitin protein ligase): S795
- POU2F1 (POU class 2 homeobox 1): S335

Kinase: AMPKB1/PRKAB1
